# Mitochondrial DNA depletion syndrome, hepatocerebral form due to DGUOK deficiency

Organism: Homo sapiens
Source: Orphanet rare diseases and associated genes

A rare immune disease characterized by severely reduced mitochondrial DNA content due to DGUOK deficiency typically manifesting with early-onset liver dysfunction, psychomotor delay, hypotonia, rotary nystagmus that develops into opsoclonus, lactic acidosis and hypoglycemia.

Associated genes (1):
- DGUOK (deoxyguanosine kinase): disease-causing germline mutation(s), PMID:20301766

Identifier: ORPHA:279934
Parent terms: is a Mitochondrial DNA depletion syndrome, hepatocerebral form; is a Disorder of purine metabolism; is a Neurometabolic disease
